NFKBIE (Homo sapiens): relations recorded in MSigDB transcription factor motif sets

NFKBIE has its expression controlled by CEBPB; ETS2; FOXA1; FOXJ1; FOXO4; KLF12; SRY.